# Generalized anxiety disorder

Organism: Homo sapiens
Source: Enrichr library PheWeb 2019
Set type: genes mapped to variants associated with a trait
Resource: http://pheweb.sph.umich.edu/

Genes (20):
PIK3C3, MTG2, SGCZ, HES1, PSMA7, CTNNA3, RAF1, AC108868.1, RP11-680G10.1, FASTKD2, SS18L1, CPEB2, TRIM71, LSM14B, DPH6, CCR4, COL1A1, CAMTA1, MEGF11, RWDD4
